Organism: Homo sapiens
Source: DSigDB
Evidence: ChEMBL activity

Targets (2):
- PRKX (protein kinase cAMP-dependent X-linked catalytic subunit)
- ROCK2 (Rho associated coiled-coil containing protein kinase 2)

Compound: y-27632
